OMIM Gene-Disease Associations
Organism: Homo sapiens
Source: Harmonizome
Disease- or phenotype-causing gene mutations for heritable human diseases or phenotypes curated from biomedical publications

LNCR1 ({lung cancer susceptibility})
LCA5 (leber congenital amaurosis 5)
DFNB47 (deafness, neurosensory, autosomal recessive 47)
OFC9 (orofacial cleft 9)
IRF5 ({systemic lupus erythematosus, susceptibility to, 10})
PSAP (krabbe disease, atypical)
ENPP1 ({diabetes mellitus, non-insulin-dependent, susceptibility to})
SMOC1 (microphthalmia with limb anomalies; Microphthalmia with limb anomalies, also known as ophthalmo-acromelic syndrome (OAS), is a rare developmental disorder characterized by bilateral microphthalmia or anophthalmia, synostosis, syndactyly, oligodactyly and/or polydactyly. (Orphanet Rare Disease Ontology, Orphanet_1106))
MS4A1 (immunodeficiency, common variable, 5)
CNGB3 (macular degeneration, juvenile)
IFNGR2 (immunodeficiency 28, mycobacteriosis)
P2RX1 (bleeding disorder due to p2rx1 defect)
CEP43 (myeloproliferative disorder; A hematopoietic cancer that derives_from the blood-forming stem cells of the bone marrow. (Human Disease Ontology, DOID_4960))
TUBB2A (cortical dysplasia, complex, with other brain malformations 5)
COL9A2, COL9A3 ({intervertebral disc disease, susceptibility to})
IL21 (?immunodeficiency, common variable, 11)
CFH ({macular degeneration, age-related, 4})
DNM2 (lethal congenital contracture syndrome 5)
PEX10 (peroxisome biogenesis disorder 6b)
RPS10 (diamond-blackfan anemia 9)
SLEB7 ({systemic lupus erythematosus, susceptibility to, 7})
CHKB (muscular dystrophy, congenital, megaconial type)
PYCR1 (cutis laxa, autosomal recessive, type iib)
SUFU (medulloblastoma, desmoplastic)
EGFR (nonsmall cell lung cancer, response to tyrosine kinase inhibitor in)
CPA6 (febrile seizures, familial, 11)
SLC2A10 (arterial tortuosity syndrome; A connective tissue disease that is characterized by elongation and generalized tortuosity of the major arteries including the aorta. (Human Disease Ontology, DOID_0050645))
OTOG (deafness, autosomal recessive 18b)
SNX10 (osteopetrosis, autosomal recessive 8)
FANCI (fanconi anemia, complementation group i)
